Kinase: GSK3A (glycogen synthase kinase 3 alpha)
Species: Homo sapiens
Database: KEA3, ARCHS4.coexp library
Content: genes co-expressed with the kinase across public RNA-seq samples

Co-expressed genes (300):
ABHD17A, ABR, ACAP3, ACIN1, ADD1, ADGRL1, AGAP3, AKT1, AKT1S1, ANAPC2, ANKRD52, AP2A1, AP3D1, APH1A, ARF3, ARFGAP1, ARHGDIA, ARHGEF11, ARHGEF2, ARL8A, ASPNAT, ATN1, ATP13A2, ATP6V0C, ATXN2L,
ATXN7L3, B4GALT2, BAG6, BCL9L, BRSK1, BTBD2, CALM3, CAMKK2, CAMTA2, CAPN15, CAPNS1, CARM1, CBX7, CCAR2, CDC42BPB, CDK16, CENPB, CEP170B, CHERP, CHMP4B, CIZ1, CLASRP, CLPTM1, CLSTN1, CLSTN3,
CLUH, CNOT3, CPSF7, CSK, CSNK1D, CSNK1G2, CTDNEP1, CTXN1, DAB2IP, DAZAP1, DCAF15, DGCR2, DGKZ, DHX34, DIRAS1, DLG4, DMTN, DNAJB2, DNAJC5, DNM1, DNM2, DVL1, DVL3, DYNLL2, EEF2,
EFHD2, EIF4G1, ELK1, ERF, EVI5L, FAM168B, FAM219A, FBRS, FBRSL1, FBXL19, FBXO41, FUS, GANAB, GATAD2A, GDI1, GIT1, GLYR1, GNAI2, GNB1, GNB2, GRINA, GRK2, GRK6, HCFC1, HDGF,
HIRA, HNRNPL, HNRNPUL1, HNRNPUL2, HNRNPUL2-BSCL2, IMPDH1, INO80E, INPPL1, INTS1, IQSEC1, IQSEC2, IRAK1, IRF2BP1, ISY1-RAB43, ITPK1, KCNC3, KCTD17, KCTD2, KDM5C, KHSRP, KLC2, KLF16, KMT2B, LASP1, LDB1,
LEMD2, LENG8, LMNB2, LMTK1, LMTK3, LRP10, LRP3, LSM14B, MAP2K2, MAP2K7, MAP3K10, MAP7D1, MAPK11, MAPK8IP3, MAPKAPK2, MARK2, MAZ, MBOAT7, MED25, MEF2D, MEGF8, MEN1, MGAT4B, MGRN1, MINK1,
MLLT1, MLLT6, MOGS, MTA1, MTA2, MTSS2, NACC1, NADK, NCLN, NCOR2, NCS1, NDOR1, NELFB, NEURL4, NFE2L1, NLGN2, NOP9, NSMF, NUCB1, OGFR, PACS1, PANX2, PBX2, PCNX3, PGAP6,
PHC2, PI4KA, PIK3R2, PIP5K1C, PITPNM1, PKD1, PKN1, PLEKHM2, PNPLA6, POM121, PPDPF, PPFIA3, PPP1R12C, PPP1R9B, PPP2R5B, PPP3R1, PPP6R1, PRKACA, PRKCSH, PRR12, PRRC2A, PRRC2B, PSMD3, PTMS, PTOV1,
PTPA, PTPN23, PXN, RAB11B, RAB11FIP3, RAB1B, RAB35, RAB5C, RABL6, RANGAP1, RAPGEF1, RARA, RAVER1, REPIN1, REXO1, RNF187, RNF44, RPL23AP42, RPL28, RPS6KA4, RXRA, SART1, SBF1, SBNO2, SCAF1,
SCRIB, SCYL1, SDF4, SEPTIN9, SETD1A, SF1, SF3A1, SF3A2, SH3BP5L, SH3GL1, SIRPA, SKI, SLC25A22, SLC25A23, SMG5, SNRNP70, SREBF2, SRF, SRRM2, STK11, STMN3, STRN4, SUPT6H, SYMPK, SYNGAP1,
SZRD1, TAF15, TAOK2, TBC1D10B, TBKBP1, TFE3, TGFB1, TKT, TLE5, TMEM184B, TMEM259, TNK2, TNPO2, TRAF7, TRIM28, U2AF2, UBA1, UBALD1, UBE2M, UBQLN4, UBTF, ULK1, UPF1, USF2, USP19,
USP5, VARS1, VASP, WDTC1, WIZ, XAB2, XPO6, YKT6, YWHAG, ZBTB12, ZBTB7B, ZC3H7B, ZDHHC18, ZDHHC8, ZER1, ZFAND3, ZMIZ2, ZNF316, ZNF358, ZNF598, ZNF768, ZNF777, ZNF787, ZNF865, ZYX
